Disease: neurodegeneration with ataxia, dystonia, and gaze palsy, childhood-onset
Species: Xenopus tropicalis
Database: Alliance of Genome Resources disease annotations
Description: A neurodegenerative disease that is characterized by onset of gait ataxia, cognitive decline, and gaze palsy in the first or second decades and that has material basis in homozygous mutation in the SQSTM1 gene on chromosome 5q35.
Identifier: DOID:0081364
Synonyms: NADGP
Parent terms: is a neurodegenerative disease
Evidence codes: IEA electronic annotation

Associated genes (1):
- sqstm1 (sequestosome 1): implicated via orthology, IEA based on SQSTM1 (Hsa), ref(2)P (Dme)
